# CDP biosynthetic process

Organism: Macaca mulatta
Source: Gene Ontology annotations
Aspect: biological process
Evidence codes: IBA biological aspect of ancestor

The chemical reactions and pathways resulting in the formation of CDP, cytidine (5'-)diphosphate.

Genes annotated directly (2):
- AK9 (adenylate kinase 9): involved in, IBA
- CMPK1 (cytidine/uridine monophosphate kinase 1): involved in, IBA

Identifier: GO:0046705
Synonyms: CDP anabolism; CDP biosynthesis; CDP formation; CDP synthesis
Parent terms: is a pyrimidine ribonucleoside diphosphate biosynthetic process; is a pyrimidine ribonucleotide biosynthetic process; is a CDP metabolic process
